Organism: Homo sapiens
Source: Harmonizome dataset Sanger Dependency Map Cancer Cell Line Proteomics
Set type: cell line
Association: gene-cell line associations by differential expression of genes across cell lines
Measurement: protein expression by mass spectrometry

Higher abundance (98):
LPCAT2, HK2, ZCCHC8, NT5DC1, SLCO4A1, PSMC3, POLR3B, ARHGAP18, LIMCH1, ME1, GNPNAT1, EIF2AK2, HADHA, SLC12A2, PRPS2, MKI67, MX1, SLC23A3, RBM7, UGDH, CDC42BPB, DHRS2, LTA4H, PGD, ALDH3A1,
ALOX15B, ABCA7, NFU1, CCDC9, PRC1, RBMS2, CSTB, PBK, YBEY, G6PD, VPS16, DCTN5, SERPINB1, SRXN1, GSR, PC, ASPH, CTDSP1, NQO2, TFIP11, SCAMP4, ECI1, PAF1, TALDO1, NAMPT,
GCLM, SLC38A2, TSC22D1, EML4, NR2C2, NYX, ARMC8, DNAJC17, CYB5B, MAFK, AKR1C2, GCLC, NDUFAB1, JADE2, SMYD5, SDE2, CCDC73, MFF, PRDX1, LOC105371242, GLRX3, GPR132, PTDSS2, NQO1, CISD1,
BCL9L, PTGR1, REXO2, KYNU, RAB10, SHQ1, TXNRD1, GLRX, CRYBG3, ISG15, TXN, FAM107B, AKR1D1, IFITM3, BLVRB, SHC1, GLA, INF2, APOL4, AGFG1, TMEM245, CDK17, CNOT8

Lower abundance (99):
PELP1, TBL1XR1, SUDS3, RER1, RNF169, NCK1, TRIM56, KAT8, FASTKD5, SELENOF, PDS5B, DGCR8, C11orf68, DCUN1D1, NELFCD, LOC105375686, MRPL35, PHLDB2, CREB1, WDR4, TGFBI, PAG1, LOC105369971, A2M, ABCF3,
CCNY, CXXC1, IRS4, INTS4, RAB4A, PBRM1, SIRT6, CDK16, XPC, SLC39A6, FAM174B, ARL8A, PLOD2, ABI2, CEACAM6, ADO, SIRT2, ZC3H7B, ELF2, TRIM26, BICD2, TCF20, WFIKKN2, AMOTL2, DRD2,
LSG1, NAT14, NOL11, RANBP10, FHL3, CAAP1, DGKA, SHROOM3, C1orf174, ANKRD17, PTGR2, ADH7, DNAJB11, UBE2O, CENPE, ANKLE2, IRAK2, CATSPER3, SACM1L, RYR1, BCKDK, TOP2B, CDK12, MSL1, AHCYL1,
RNMT, EGLN1, PTPRK, PREX1, LOC100128898, PRR14, BRD7, RIPK1, SNX5, MZB1, MRPS24, CROCC, USP13, AFG2B, UMPS, TADA2B, SLC30A7, NACC1, ANKRD40, MTA3, TIMM22, HACL1, SMPD4, PCDHGB7

Set: HCC-15
cell line derived from Squamous Cell Lung Carcinoma Tumour (Cell Model Passports, SIDM01072)
Link: https://cellmodelpassports.sanger.ac.uk/passports/SIDM01072
